Organism: Homo sapiens
Source: Harmonizome dataset GO Molecular Function Annotations 2023
Set type: molecular function
Association: gene-molecular function associations from curated gene annotations
Measurement: association by literature curation

Genes (92):
- ANXA2 (annexin A2)
- ANXA2P2 (annexin A2 pseudogene 2)
- ANXA6 (annexin A6)
- CACHD1 (cache domain containing 1)
- CACNA1A (calcium voltage-gated channel subunit alpha1 A)
- CACNA1B (calcium voltage-gated channel subunit alpha1 B)
- CACNA1C (calcium voltage-gated channel subunit alpha1 C)
- CACNA1D (calcium voltage-gated channel subunit alpha1 D)
- CACNA1E (calcium voltage-gated channel subunit alpha1 E)
- CACNA1F (calcium voltage-gated channel subunit alpha1 F)
- CACNA1I (calcium voltage-gated channel subunit alpha1 I)
- CACNA1S (calcium voltage-gated channel subunit alpha1 S)
- CACNA2D1 (calcium voltage-gated channel auxiliary subunit alpha2delta 1)
- CACNA2D2 (calcium voltage-gated channel auxiliary subunit alpha2delta 2)
- CACNA2D3 (calcium voltage-gated channel auxiliary subunit alpha2delta 3)
- CACNA2D4 (calcium voltage-gated channel auxiliary subunit alpha2delta 4)
- CACNB1 (calcium voltage-gated channel auxiliary subunit beta 1)
- CACNB2 (calcium voltage-gated channel auxiliary subunit beta 2)
- CACNB3 (calcium voltage-gated channel auxiliary subunit beta 3)
- CACNB4 (calcium voltage-gated channel auxiliary subunit beta 4)
- CACNG2 (calcium voltage-gated channel auxiliary subunit gamma 2)
- CACNG3 (calcium voltage-gated channel auxiliary subunit gamma 3)
- CACNG4 (calcium voltage-gated channel auxiliary subunit gamma 4)
- CACNG5 (calcium voltage-gated channel auxiliary subunit gamma 5)
- CACNG6 (calcium voltage-gated channel auxiliary subunit gamma 6)
- CACNG7 (calcium voltage-gated channel auxiliary subunit gamma 7)
- CACNG8 (calcium voltage-gated channel auxiliary subunit gamma 8)
- CATSPER1 (cation channel sperm associated 1)
- CATSPER3 (cation channel sperm associated 3)
- CATSPER4 (cation channel sperm associated 4)
- CHRNA7 (cholinergic receptor nicotinic alpha 7 subunit)
- CLU (clusterin)
- CUL5 (cullin 5)
- GRIN1 (glutamate ionotropic receptor NMDA type subunit 1)
- GRIN3B (glutamate ionotropic receptor NMDA type subunit 3B)
- ITGAV (integrin subunit alpha V)
- MCOLN1 (mucolipin TRP cation channel 1)
- MCOLN2 (mucolipin TRP cation channel 2)
- MCOLN3 (mucolipin TRP cation channel 3)
- MCU (mitochondrial calcium uniporter)
- NALF1 (NALCN channel auxiliary factor 1)
- NALF2 (NALCN channel auxiliary factor 2)
- NCS1 (neuronal calcium sensor 1)
- OPRM1 (opioid receptor mu 1)
- ORAI1 (ORAI calcium release-activated calcium modulator 1)
- ORAI2 (ORAI calcium release-activated calcium modulator 2)
- ORAI3 (ORAI calcium release-activated calcium modulator 3)
- P2RX4 (purinergic receptor P2X 4)
- PANX1 (pannexin 1)
- PKD1 (polycystin 1, transient receptor potential channel interacting)
- PKD1L1 (polycystin 1 like 1, transient receptor potential channel interacting)
- PKD1L2 (polycystin 1 like 2 (gene/pseudogene))
- PKD1L3 (polycystin 1 like 3, transient receptor potential channel interacting)
- PKD2 (polycystin 2, transient receptor potential cation channel)
- PKD2L1 (polycystin 2 like 1, transient receptor potential cation channel)
- PKD2L2 (polycystin 2 like 2, transient receptor potential cation channel)
- PKDREJ (polycystin family receptor for egg jelly)
- PSEN1 (presenilin 1)
- RYR1 (ryanodine receptor 1)
- RYR2 (ryanodine receptor 2)
- SEC61A1 (SEC61 translocon subunit alpha 1)
- SLC24A1 (solute carrier family 24 member 1)
- SLC24A2 (solute carrier family 24 member 2)
- SLC24A3 (solute carrier family 24 member 3)
- SLC24A4 (solute carrier family 24 member 4)
- SLC24A5 (solute carrier family 24 member 5)
- STIM2 (stromal interaction molecule 2)
- TMC1 (transmembrane channel like 1)
- TMC2 (transmembrane channel like 2)
- TMCO1 (transmembrane and coiled-coil domains 1)
- TPCN2 (two pore segment channel 2)
- TRPA1 (transient receptor potential cation channel subfamily A member 1)
- TRPC1 (transient receptor potential cation channel subfamily C member 1)
- TRPC3 (transient receptor potential cation channel subfamily C member 3)
- TRPC4 (transient receptor potential cation channel subfamily C member 4)
- TRPC4AP (transient receptor potential cation channel subfamily C member 4 associated protein)
- TRPC5 (transient receptor potential cation channel subfamily C member 5)
- TRPC6 (transient receptor potential cation channel subfamily C member 6)
- TRPM1 (transient receptor potential cation channel subfamily M member 1)
- TRPM2 (transient receptor potential cation channel subfamily M member 2)
- TRPM3 (transient receptor potential cation channel subfamily M member 3)
- TRPM4 (transient receptor potential cation channel subfamily M member 4)
- TRPM5 (transient receptor potential cation channel subfamily M member 5)
- TRPM6 (transient receptor potential cation channel subfamily M member 6)
- TRPM7 (transient receptor potential cation channel subfamily M member 7)
- TRPM8 (transient receptor potential cation channel subfamily M member 8)
- TRPV1 (transient receptor potential cation channel subfamily V member 1)
- TRPV2 (transient receptor potential cation channel subfamily V member 2)
- TRPV3 (transient receptor potential cation channel subfamily V member 3)
- TRPV4 (transient receptor potential cation channel subfamily V member 4)
- TRPV5 (transient receptor potential cation channel subfamily V member 5)
- TRPV6 (transient receptor potential cation channel subfamily V member 6)

Gene list: calcium channel activity
Catalysis of facilitated diffusion of a calcium ion (by an energy-independent process) involving passage through a transmembrane aqueous pore or channel without evidence for a carrier-mediated mechanism. (Gene Ontology, GO_0005262)
Link: http://amigo.geneontology.org/amigo/term/GO:0005262
